# PROX1 (prospero homeobox 1)

Organism: Homo sapiens
Source: ChEA3 tissue library, retina
Content: genes co-expressed with the factor in samples of this tissue

Co-expressed genes (300):
ARHGAP32 DLG2 ANK3 SLC35F1 NCOA1 NRXN3 RGS8 ST18 DTX1 AGAP1 ZNF385B KDR NRXN2 KAT6A PCLO ANKS1A PWWP2A ADCY8 CNTNAP2 BICRAL NCOA2 C3orf70 SLC1A7 GRIA4 MDGA2
CAMTA1 CLASP1 ANKRD17 MYT1L MAGI3 DRD2 AKAP11 DIRAS2 CRB1 NIN TRIM2 KIF1B MEGF10 PLEKHM3 CACNA2D2 KCNA2 VSTM2A SLC8A3 MGARP HEY2 SLITRK2 RP11-96L14.7 SETD2 FAM161B CCDC136
LONRF2 ADARB2 CASZ1 GIGYF2 KCNJ3 BLTP1 JMJD1C CHD5 LRTM2 RAP1GAP PCDHGC4 ESRRG CASTOR3P ZNF33A MAP2 EPB41 TRIB2 TCERG1L CAMK2B ARID2 RUNX1T1 ABLIM2 AFF2 SNAP91 ELMOD1
ADAM22 RGS7 MAP3K13 PHF24 PCBP3 GRIA3 BSN CKB RAB3C DNAJC18 CLASP2 CADPS BTRC FAM120B SGIP1 DOP1A PHYHIPL BTBD8 FAM222A TUB RERE B3GAT1 KCNJ10 PTPRT DNM1
NPY HERPUD2 SYT6 ARHGEF12 CACNG5 TENM2 CTBP2 CHRNB2 TRAK1 GRIK1 PCARE KCND3 MADD FAM168A TOX3 SOBP GABRG2 MSI1 PHC3 HECW2 DNM3 SALL3 OLFM3 CACNG3 ANGEL1
DNAJC27 PTPRN2 FRY LAMP5 PRKACB ZYG11B ASB8 DSCAML1 HIPK2 BPTF DRD5 NRCAM HIPK1 GRIA1 NUDT3 KCNIP2 ASTN1 WIPF3 KCNIP1 PREX2 SIK3 PPFIA2 CTTNBP2 SLC6A1 ZNF354C
ABLIM1 TNRC6C CNTNAP5 BRAF UBN2 CNTN4 ALMS1 SUSD4 B3GALT2 RALYL GABRB3 MEGF11 ANGPTL1 TMEM108 SCN8A MIR9-1HG HECTD4 CELF4 GLRA2 FGF14 SPON1 NOL4L SRRM3 AMPH NRXN1
CNRIP1 POU2F1 MARCHF3 NECAP1 FBXO21 SMAP2 CPNE6 GRM3 CEP126 VIPR2 ZNF385D SRGAP3 FGD4 TENM1 MTUS1 NGB CHGB NBEA EPHB6 TFAP2B PCSK2 LRRC4C POU6F1 ZNF608 ABCG4
APBA1 EPHA3 PCDHB4 GPR85 PRSS35 BRD10 PRKCB NAT16 CHRNA4 MAP6 PLXDC1 ANKS1B FBXO3 GABRG3 ASH1L ZNF510 RTN4RL1 CNTFR GAD2 KCNK9 HECW1 NTNG2 SLC24A3 RUFY3 LHFPL4
SORCS2 RIMKLA DRD1 DCLK2 MTURN CCDC89 ATP1B2 LINGO1 SEMA5B TSPAN7 LSAMP ZNF398 MARCHF1 NLGN4X FBXW7 GABRA3 MYO5A KCNAB3 TACR3 KAT6B MAGI2 ATP6V1G2 TMCC1 SLC32A1 CILK1
ST8SIA3 DISP3 RUNDC3A AMIGO1 SYT11 NR2E3 MAP7 RBM23 AKNA SYN2 PGBD5 RASGRF1 ATP1A3 ATP6V0A1 TCEAL2 PEA15 ACVR2A TOGARAM1 ACKR1 PACSIN1 UNC5A PTCH1 CDH23 GNAO1 CADM3
DOK6 MYT1 TNR ZFR2 TTYH1 RGS16 PLPP7 PAIP2B SYT1 STXBP1 TAFA3 BRSK2 ADARB1 NCAM1 MCF2L WDR17 KIAA1549 AMER3 THSD7A CABP1 C1QL2 SLC24A2 FEZF1 UBR3 CLVS2
